Gene list: DMRTA2 human tf ARCHS4 coexpression
Species: Homo sapiens
Database: Enrichr library ARCHS4 TFs Coexp
Set type: genes whose expression correlates most with the named gene across public RNA-seq samples
Resource: http://amp.pharm.mssm.edu/archs4

Genes (299):
TTC41P RP11-94D20.1 NCMAP FEZF2 ELAVL3 TBR1 CFAP141 COX7A2 RP11-83J16.3 RP11-306I1.1 ZNF431 RPL7P55 KLHDC8B POU3F3 SMARCAL1 FZD3 INA RP11-113K21.1 SDK2 OTUD4P1 FJX1 CCDC88A CHST8 RPS17P1 SOX2
RSF1 STMN2 FAM221A CCDC157 DISP2 RFX3 ADGRL3 ZFHX4 RPS3AP32 CDKN1C NKAIN4 DHX36 INSM1 ELOB RP11-415I12.1 RP11-692M12.5 BTBD6P1 RP11-959F10.5 NARF RP1-52D1.1 MTATP8P2 TMSB15A ATP6V0A2 MYT1 H4C12
FOXN4 PNISR SVBP ARK2C EOMES CWC15 TXNL4A NDN AC093166.3 KCTD1 ZBTB8A RPS15AP38 RPL34 CTD-2086L14.1 NDUFS5 IGF2BP2 RP11-147I11.1 ARL9 RNFT2 GPC2 ZNF90P3 SV2A COMMD6 RP5-1097F14.1 TUBA5P
PCDHB6 SERTAD2 ZNF569 H3P12 CTNND2 ARL5C GPM6A TENM4 CEP41 UNCX MAP6 ODAD4 NIN DYNLT2B AC079150.2 H3-3A AC005086.2 SPATA33 RPS20P2 FNDC5 DPYSL3 GNG4 BARHL2 EEF1A1P41 SHISA6
RP11-158M2.6 SORCS2 VEZF1 RPL34P34 KIF24 RP11-381E24.4 ATP5MC2 RP5-878I13.1 RBP1 RP11-382A20.3 GTF2IP1 TRIM36 PHF21B RP11-849F2.10 ROMO1 CFAP210 FHP1 PARD3 PIERCE1 WDR17 ELFN1 TOX3 RPL36AP39 RPL37A RP11-454P7.1
C19orf44 FRMPD3 SEPTIN14P12 FAM161B LMX1A CCDC167 PBX1 SHF TRH RP11-52B19.1 RPL7AP71 EYA2 OR7E13P DDAH2 SMIM10L1 ZSCAN1 RPL35A TMEM121B SAT2 ZNF618 RPL21P110 KB-1980E6.2 RP5-828K20.1 ARX RP11-347C12.1
EFS ELAVL4 COX7C RP11-134F2.7 TOP2A RP11-209M4.1 DBR1 CTD-2574D22.6 ELAVL2 MSANTD3-TMEFF1 AC012671.2 RPP14 CCDC34 RPL36AP10 IFT22 CCDC40 HMGB1P28 ISLR2 C6orf52 SRP14 TCAF1 TERB1 UBL5 PDE4C LYRM4
DCC RPS19 NICOL1 SOX9 TMSB10 MSX1 RPS24P18 HERC2P8 H3P6 ZFTA RPL26P30 RP11-61F5.1 CCNI CTBP2 RAD18 TUBA1A RP11-229P13.2 TIMM8B DMRTA1 CCR4 RPS24P7 RP11-67P15.1 SOBP GDAP1L1 ATP5F1E
RPL31P3 PSMA2P1 CELF5 AC139085.2 AL354828.2 HMGB1P29 MTCO3P12 RP11-382N13.1 MAP1B DPYSL4 MEX3A CNIH2 LHX5 PRMT8 HNRNPA0 LRRIQ1 FIMP1 RP11-56H16.1 DYNLT4 EPHB2 LIAT1 CCNB3P1 HERC2P5 RP9 AC010886.2
RP11-648O15.1 MTCO2P2 RP11-481E4.1 RP5-1174J21.2 LRRC49 RPL37 RP11-543P15.1 NACAD AUTS2 SPIN4 AC073065.3 AGO1 RPL6P30 RP11-53I6.1 FOXA2 IGDCC3 RP11-7F18.1 RPL5P8 RP11-331F4.1 SRGAP3 TMSB15B SLC16A11 RPL17P26 RP11-572P18.1 CTXN1
H3P36 HNRNPA1P40 RPS3AP44 RP11-296O14.1 ID4 RPS4XP2 RDH13 ZSCAN18 BASP1 ZNF738 RPL17P37 RP11-398J16.1 RP11-255I10.1 RP11-349N19.2 RP11-283C24.2 INSM2 EMX2 KRT42P RP3-407E4.4 RPS27P20 HES1 GRK4 ZC2HC1A TTL RPL9
KIF5C KIF9 CHRNA7 SERF1A LEMD1 SLIT1 LHX2 SIX3 NHLH1 HMGB1P5 DDX51 ARL3 SERF1B ZNF844 HNRNPA1P46 INHBE TMEM169 NHLH2 ANKRD26 TTC3 NDUFV3 TSPAN18 LENG9 RND2
